Disease: autosomal recessive osteopetrosis 1
Species: Homo sapiens
Database: GenCC gene-disease validity submissions
Identifier: MONDO:0009815

Genes (1):
- TCIRG1 (T cell immune regulator 1, ATPase H+ transporting V0 subunit a3): definitive (autosomal recessive, ClinGen) PMID:10581033 PMID:10709991; strong (autosomal recessive, Genomics England PanelApp); strong (autosomal recessive, Labcorp Genetics (formerly Invitae)) PMID:239886 PMID:281994; strong (autosomal recessive, PanelApp Australia) PMID:28816234 PMID:30084437; 1 more
